Organism: Homo sapiens
Source: miEAA, miRBase Seed family mature

microRNAs (1):
hsa-miR-4290

microRNA set: GCCCUCC
